collagen type VI trimer (GO:0005589)
Homo sapiens, miEAA, GO Annotations indirect mature

microRNAs (7):
hsa-miR-29b-3p, hsa-miR-877-3p, hsa-miR-324-5p, hsa-miR-335-5p, hsa-miR-615-3p, hsa-miR-1301-3p, hsa-let-7e-5p
